Organism: Homo sapiens
Source: Enrichr library Rummagene transcription factors
Set type: gene sets mined from supplementary tables of open-access papers
Resource: https://rummagene.com/

Genes (292):
ARHGEF12, DGKZ, NGLY1, ZC4H2, NKTR, TMPPE, MBD4, NEMF, GLB1, CTR9, TRIB2, E2F5, SP100, SPART, RELT, FNIP1, FBXL17, RUBCN, PSMD6, AK5, SLC7A6, EGR1, AFF3, NIPSNAP3A, DGKE,
SLC39A8, MAPKBP1, MARCKS, MPC2, AP4B1, CHD1L, RNMT, TOP2B, RHOBTB1, CAT, PHKB, LIMD1, SLC25A24, DICER1, ORC3, CLTC, GPHN, KDM5A, SPG21, PSMD14, ABLIM1, CASP8, TMEM62, LCP1, VEZT,
BACH2, TTC3, YY1AP1, STAM, CARF, INKA2, CNOT8, ZNF292, VAT1L, ZDBF2, NDUFS1, ATOSA, PGGT1B, SCIMP, ACBD5, AHI1, PON2, FILIP1L, PHACTR4, IKZF2, TUT4, USP12, NT5C2, FNBP1, OCIAD1,
ZMAT3, ERP29, DRC8, PTCH1, KIAA0825, CFLAR, SEC62, HMCES, FBXO30, ABL1, ALDH3A2, TMEM87A, RAD23B, CCDC50, SMARCE1, TBK1, ABRAXAS1, EZR, NAMPT, AVEN, IGFBP7, NDRG1, ARSG, RBM43, VPS13C,
ANXA5, SNX14, YWHAZ, FOXP2, PPA2, B4GALT1, TET2, SPPL2B, WASHC2C, ATRNL1, RBPJ, MBD5, ADAT2, ATM, MMAA, ARL14EP, GOLM2, ASAH1, IL6ST, PEX2, LNPEP, NIPSNAP3B, BLOC1S6, HMBOX1, HSPA4,
MLLT11, USP3, CYFIP1, CLASP2, GANC, KATNAL1, KIF21A, MAP3K8, ARL8B, ALDOA, PHF19, CRTAP, ATP6V1A, CLEC2D, GCLM, SCCPDH, KIAA0586, MCOLN2, IFT122, FRMD4B, SCML4, PIGB, PSMA5, SMAP2, ADAMTS6,
SLC17A5, WDFY4, FYTTD1, TMEM131L, AFF4, TMX4, B3GALNT2, CCDC47, UHRF2, SRGN, SANBR, CXCR4, ARHGAP15, PGM1, SPATS2, CTBS, SLC35D1, WASHC2A, BLK, PTPRK, AK3, TIFA, CHMP5, ITGAL, AK4P3,
CD47, ST6GAL1, PSMA6, MSRA, TRIP4, UCK2, MTF2, BTG1, SSBP2, PIK3R1, ACAA2, PARP14, MYD88, PILRB, BABAM2, SPG11, SDCCAG8, JAK2, ATG4B, GCNT1, CEP95, TJP2, PRICKLE2, VWA8, NAA38,
DAP3, STAM2, PDIA3, ATXN1, TTC39C, CORO1C, PIAS2, HIPK2, RGS1, PIGN, NBAS, PHTF1, ARHGAP25, INVS, NCSTN, PSMA1, ZSCAN2, PRKAR1A, DECR1, SS18, TENM4, PBLD, CASP6, MANBA, LDLRAD4,
CCNK, MIPOL1, PJA2, GNAQ, PTGER4, ADAM22, WDR26, LRRC8B, TBC1D15, SLA, ADPRM, NFYA, UGDH, DCLRE1C, EAF2, AP5M1, BCAP29, ECI2, PSME4, TTC7A, PCYT1A, HPS4, CD96, KDM2A, RPAIN,
BCL2L13, ADD3, IFT74, GSR, SSH2, CXXC5, SMIM14, REEP3, PPIP5K2, REL, STK38, ARRDC3, ANKRD44, ITFG1, ATP2C1, NFAT5, LCK, INTS9, RFX8, AK4, CLOCK, MYO1B, RRM2B, TBC1D30, SUCO,
APBB2, RREB1, MAPKAPK5, N4BP2L1, R3HDM1, TBC1D7, TMEM50B, RUFY1, DDX19B, STAMBPL1, KANSL1L, BCL2L11, GON4L, RHOBTB3, ZNF496, ELL3, MAPRE2

Gene list: PMC5263239-mmc2.xls-SEM siMLL-AF4-MLL-AF4 Gene Targets Signficantly Upregulated 313 Unique KMT2A
Study: PMC5263239
